Structure: ABalpppappp
Species: Caenorhabditis elegans
Database: WormBase anatomy annotations
Description: embryonic cell
Identifier: WBbt:0006623
Parent terms: is a embryonic cell

Genes expressed here (4):
- egl-18 (Putative transcription factor egl-18): WBPaper00004833
- elt-6 (Transcription factor elt-6): WBPaper00004833
- hcp-3 (Histone H3-like centromeric protein hcp-3): uncertain, WBPaper00005281
- ttx-3 (LIM/homeobox protein ttx-3): WBPaper00040986 | enriched, WBPaper00061340

Genes expressed here: enriched, WBPaper00061340 (298):
C24H12.2, hrpa-1, F48E3.9, T13A10.2, cdc-5L, fbxb-18, ctf-8, ugt-50, C16B8.4, cks-1, ift-74, rab-10, F22D3.5, mks-1, Y69A2AR.28, T15B7.8, fbxc-29, W04A8.1, trpa-1, dro-1, hlh-3, htz-1, fbxb-45, osm-6, C06E1.1,
tctn-1, gasr-8, mtm-5, gcna-1, knl-2, F15A4.2, met-1, tmem-231, anoh-1, cec-8, ifta-2, tmem-17, F08C6.5, cank-26, pri-2, F13A7.14, F19G12.2, fkh-8, dhs-13, chaf-2, K07C11.10, sea-2, hil-1, mcd-1, dyf-13,
ife-1, vab-2, nhr-230, fbxb-25, bbs-9, mnr-1, mks-6, T13A10.64, F32E10.5, hst-3.2, cav-1, T26C12.3, vab-3, bbs-2, ceh-30, fbxb-88, fbxb-37, div-1, smrn-1, nlg-1, mksr-2, maph-9, arrd-1, Y73F8A.13, snf-1,
del-2, F52B5.7, pcaf-1, mis-12, mcm-4, acox-3, Y94H6A.3, cdk-1, unc-84, K02B12.2, C46C11.4, dyf-5, cdh-12, klp-19, ZC21.10, cec-4, C08F1.10, ham-1, osm-5, F19G12.11, F58F9.1, T28C6.10, C17E4.1, AH9.3, T25B9.8,
ccep-135, fbxb-42, tost-1, csc-1, osm-12, unc-33, mks-3, dyf-1, T09B9.1, fbxc-20, grl-7, famh-161, W10D9.1, fbxb-26, lin-17, Y44E3A.1, cec-5, efn-2, T28C6.3, T24B8.3, mab-20, dyf-3, jbts-14, ptp-1, F54D5.5,
top-2, npp-16, F48E3.6, C03C10.2, fbxb-67, let-504, cutl-18, Y45G5AM.7, T02G5.3, plx-2, fbxb-115, C43D7.8, elof-1, ttc-5, sfxn-1.5, ceh-90, daf-19, C50F4.6, E02C12.11, F19G12.3, C04A11.2, coel-1, Y50C1A.2, mob-2, ift-20,
C24H12.1, W04A8.3, hil-2, ifta-1, C48B4.3, dyf-11, Y75B8A.18, T27A1.2, che-2, egl-1, C03C10.5, fbxb-100, fbxb-69, F36H9.7, C01A2.1, sgo-1, tmem-138, hlh-14, magu-2, cutl-11, frm-4, F53A2.3, fbxb-70, F44E5.4, R07E5.17,
efn-4, his-24, flcn-1, nphp-1, lact-7, C18D11.7, F10C1.9, smu-1, dyf-7, egl-46, C06E7.4, ccb-2, sre-36, M01B12.4, fbxb-8, T04D3.5, eri-6, crb-1, fbxb-35, F28H1.1, T02C1.2, Y67H2A.10, F33H2.3, riok-1, egl-43,
enee-1, F59B10.2, igcm-3, bbs-1, F31D4.8, C40A11.6, his-60, rpn-11, F32E10.9, sem-5, tbx-2, brd-1, Y47G6A.31, brc-1, daf-10, lgc-20, rfc-3, dyf-2, nphp-4, ani-1, T28C6.5, Y105E8A.28, kola-3, rab-28, F49B2.9,
ift-81, bbs-5, F26E4.7, Y51H7C.15, tpxl-1, bra-1, F19G12.1, pif-1, osm-1, sysm-1, M01D1.12, mls-2, ZK287.1, spd-2, ceh-58, hmg-1.2, T25B2.3, T02E9.5, xbx-4, fbxb-107, Y55D5A.1, F55D12.1, Y47D9A.1, kbp-2, tmem-107,
F10E9.3, Y17D7B.10, rsa-2, spe-44, amx-1, fbxb-78, ccep-290, che-13, R11G1.2, hil-3, tmem-218, mix-1, K04F10.2, ceh-37, C25D7.16, cdt-1, Y39G10AR.9, sto-1, fbxc-53, unc-83, bmk-1, fbxb-15, acox-1.5, rbm-39, R01H2.8,
asp-4, cyk-4, C17E4.19, ral-1, Y41D4A.3, fbxc-50, cey-4, Y54G9A.5, rsa-1, Y57G11C.51, frm-2, cpf-1, dnj-25, olrn-1, col-111, bbs-4, Y17G9B.2, fbxb-19, dylt-2, Y18D10A.4, lron-11, swsn-9, T25B2.1
